DNA-directed RNA polymerase I complex (GO:0005736)
Saccharomyces cerevisiae, YeastEnrichr library GO Cellular Component 2018

Set type: genes annotated to a Gene Ontology cellular component

Genes (14):
- RPB10 (DNA-directed RNA polymerase core subunit RPB10)
- RPA43 (DNA-directed RNA polymerase I subunit RPA43)
- RPB8 (DNA-directed RNA polymerase core subunit RPB8)
- RPA34 (DNA-directed RNA polymerase I subunit RPA34)
- RPO26 (DNA-directed RNA polymerase core subunit RPO26)
- RPA190 (DNA-directed RNA polymerase I core subunit RPA190)
- RPA135 (DNA-directed RNA polymerase I core subunit RPA135)
- RPB5 (DNA-directed RNA polymerase core subunit RPB5)
- RPA12 (DNA-directed RNA polymerase I core subunit RPA12)
- RPC40 (DNA-directed RNA polymerase core subunit RPC40)
- RPC10 (DNA-directed RNA polymerase core subunit RPC10)
- RPA49 (DNA-directed RNA polymerase I subunit RPA49)
- RPC19 (DNA-directed RNA polymerase core subunit RPC19)
- RPA14 (DNA-directed RNA polymerase I subunit RPA14)
